MEOX1 (Homo sapiens): relations recorded in MSigDB transcription factor motif sets

MEOX1 has its expression controlled by BPTF; FOXO4; GTF2A1; GTF2A2; LEF1; MAZ; SOX9.